Organism: Schizosaccharomyces pombe
Source: PomBase single-locus phenotype annotations

Genes whose perturbation gives this phenotype (4):
- hmt2 (sulfide-quinone oxidoreductase): hmt2delta (deletion, cell growth assay) PMID:11679064
- gsa1 (glutathione synthetase large and small subunit Gsa1): gsa1-G373D (amino_acid_mutation, Not assayed or wild type, cell growth assay) PMID:10219997
- pcs2 (phytochelatin synthetase): pcs2delta (deletion, cell growth assay) PMID:10368185
- his3 (bifunctional histidinol-phosphate aminotransferase/imidazole acetol phosphate transaminase His3): his3- (unknown, Not assayed or wild type, cell growth assay) PMID:16444015

Phenotype: normal growth on nickel cation
A phenotype in which vegetative cell population growth is normal (i.e. indistinguishable from wild type) in a medium containing nickel cations.
Identifier: FYPO:0000954
Synonyms: normal cell population growth in presence of nickel cations; normal cell population growth on nickel; normal cell population growth on nickel cation; normal vegetative cell population growth on nickel cation
Parent terms: is a normal vegetative cell population growth
